Organism: Homo sapiens
Source: Harmonizome dataset Pathway Commons Protein-Protein Interactions
Set type: interacting protein
Association: protein-protein associations from low-throughput or high-throughput protein-protein interaction data
Measurement: association by data aggregation

Genes (1):
- MYC (MYC proto-oncogene, bHLH transcription factor)

Set: SOX21
SRY (sex determining region Y)-box 21. SRY-related HMG-box (SOX) genes encode a family of DNA-binding proteins containing a 79-amino acid HMG (high mobility group) domain that shares at least 50% sequence identity with the DNA-binding HMG box of the SRY protein (MIM 480000). SOX proteins are divided into 6 subgroups based on sequence similarity within and outside of the HMG domain. For additional background information on SOX genes, see SOX1 (MIM 602148).[supplied by OMIM, Apr 2004] (NCBI Entrez Gene Database, 11166)
Link: http://www.ncbi.nlm.nih.gov/gene/11166
